Organism: Xenopus tropicalis
Source: Gene Ontology annotations
Aspect: biological process
Evidence codes: IBA biological aspect of ancestor; IEA electronic annotation; ISS sequence or structural similarity

Genes annotated directly (5):
- nsrp1 (nuclear speckle splicing regulatory protein 1): acts upstream of or within, IEA
- rbm15 (RNA binding motif protein 15): acts upstream of or within, IEA
- rbm24 (RNA binding motif protein 24): acts upstream of or within, ISS | involved in, IBA
- tia1 (TIA1 cytotoxic granule-associated RNA binding protein): acts upstream of or within, IEA
- wtap (WT1 associated protein): acts upstream of or within, IEA; ISS | involved in, IBA

Genes annotated directly: acts upstream of or within, IEA | involved in, IBA (4):
rbfox1 puf60 rbfox3 rbfox2

Genes annotated directly: acts upstream of or within, ISS (6):
rbm5 eif4a3 smu1 arglu1 fmr1 rbm8a

Genes annotated directly: involved in, IBA (16):
- celf4 (CUGBP, Elav-like family member 4)
- srsf3 (serine/arginine-rich splicing factor 3)
- khdrbs3 (KH domain containing, RNA binding, signal transduction associated 3)
- rbm25 (RNA binding motif protein 25)
- nova2 (neuro-oncological ventral antigen 2)
- khdrbs1 (KH domain containing, RNA binding, signal transduction associated 1)
- celf1 (CUGBP Elav-like family member 1)
- rbm7 (RNA binding motif protein 7)
- ythdc1 (YTH N6-methyladenosine RNA binding protein C1)
- ncoa4 (nuclear receptor coactivator 4)
- celf3 (CUGBP, Elav-like family member 3)
- khdrbs2 (KH domain containing, RNA binding, signal transduction associated 2)
- celf2 (CUGBP, Elav-like family member 2)
- rbm15b (RNA binding motif protein 15B)
- celf5 (CUGBP Elav-like family member 5)
- nova1 (neuro-oncological ventral antigen 1)

GO term: regulation of alternative mRNA splicing, via spliceosome
Any process that modulates the frequency, rate or extent of alternative splicing of nuclear mRNAs.
Identifier: GO:0000381
Synonyms: regulation of alternative nuclear mRNA splicing, via spliceosome
Parent terms: is a regulation of mRNA splicing, via spliceosome
Regulates: regulates alternative mRNA splicing, via spliceosome
